GRHL1 (grainyhead like transcription factor 1)
Homo sapiens, ChEA3 tissue library, adipose

Content: genes co-expressed with the factor in samples of this tissue

Co-expressed genes (300):
FBXW7, AGFG1, NFATC2, RAPGEF4, PPP2R1B, KLHL31, SLC25A16, PTGER4, PTGER3, PALMD, LPGAT1, RNF19A, HSPA12A, PTPN4, KLF11, RIC8B, PREX2, MMD, PICALM, MTMR10, ALDH7A1P2, ZNRF2, MCTP1, SORBS1, QKI,
RAPGEF5, LIMCH1, EIF4EP1, MBNL1, RASGRF2, PPP1R9A, SLC1A3, LONRF3, COBLL1, IRF8, ETV3, EMP1, ST8SIA4, KLF10, ANXA1, ITGA1, CEMIP2, VLDLR, CALM1, ETS2, KANK1, PHLDB2, ABCD2, CERT1, KBTBD2,
DYRK1A, SAMD4A, PALS1, AC073410.1, CPED1, DNM3, ARHGEF6, HIPK3, ANKRD30A, BCL2, GNS, TRIB1, ABCA5, MYZAP, TAPT1, MAP3K8, SLC25A25, VKORC1L1, FREM1, DLC1, ARPP19, APOL6, DPP8, ASAH1, CASD1,
PGCKA1, PELI1, CD164, DNAH17, MARK1, ANKRD46, STAU2, ASPH, NLRP3, ACOX1, RP11-193I22.2, HACD2, JMJD1C, PPM1A, MTARC1, PTPN11, EOGT, WWP1, MYOM1, FNIP2, UGP2, PFKFB1, PDZD2, YPEL2, RNF180,
FLT1, CCDC50, GPR34, GUCY1A1, PMEPA1, CRY2, ENPP4, NR3C1, PIK3CB, RNF141, BPNT2, KIF5B, SOCS3, RP11-597D13.7, KLHDC10, TBC1D9, MTMR12, COPG2, NAB1, AGTPBP1, RP11-460N11.2, NPY5R, RMND5A, KPNA1, LEP,
TSGA10, ZHX1, PLIN1, B4GALT6, CD46, SV2B, FZD4, RP11-16E23.4, MACIR, CPEB3, LRRC8C, AC019181.3, AC005042.2, ATF2, MKLN1, CHD1, SELE, CES1, SAR1A, KAT2B, ARG1, INO80D, CACNA2D1, VAV3, MBNL2,
ATP2B4, GPR155, UVRAG, ITSN2, ECM2, ZNF704, PIM1, DOCK4, CFAP221, RNF19B, VN1R53P, GCLC, DUSP3, PYGL, CD93, ARHGAP31, RNF138, CHUK, CD36, SLC22A5, FAT2, MGAT4A, FOXO1, FBXL5, RP11-367H5.8,
NPY1R, DLG1, CAT, VPS54, PCF11, CLMP, YWHAG, ALDH5A1, RETSAT, SLC9C1, PDCL3P5, MRPL15P1, FAM107B, UBR3, RNFT1, CPEB4, AMOT, NHLRC3, PIKFYVE, F8, YTHDC2, ATE1, TCF4, TTPA, ISM1,
ERAP1, ADAM22, HECW2, IDH3A, DDR2, ABCA10, CAV2, ATP5PDP4, RAB30, STK38L, NXNL2, SERINC1, FOXN2, ZNF676, TMEM168, WWOX, TSPAN3, LPL, P2RY14, ULK2, RFX2, SON, ATF7IP2, ATP8A1, GPCPD1,
PPP1R15B, REV1, SH3GLB1, SAMSN1, KATNBL1, PCCA, LVRN, KLHL23, DENND5A, AC013461.1, RBMS3, LHCGR, TRAF6, GLYAT, CTNNA1, HIPK1, NET1, KPNA4, RPS20P31, CCDC69, ERBB4, RGS22, ZDHHC21, EPB41, CCNT2,
BANK1, AC073850.6, MEF2A, FMNL2, KDM7A, STRBP, EPB42, ANK2, ARHGAP42, ANO6, ENPP3, AFG1L, PPP6R3, EIF4E3, RALGAPA2, ARL5A, SERINC5, POLI, TBC1D4, MAP3K2, TMEM170B, CCNH, ILRUN, AC006978.6, TM4SF18,
EIF5, ACADL, RP11-155G14.5, DIP2C, TBC1D12, TNMD, BNIP2, GASK1B, MAPK8, PRKCH, CEPT1, LGALS8, ODR4, MRAS, BHMT2, DDX5, KRIT1, ELF2, BMPR2, SOS1, SYNPO2, PDE6C, SIPA1L2, FBXO3, ZNF207
